Set: Glutaredoxin
Organism: Homo sapiens
Source: Enrichr library InterPro Domains 2019
Set type: genes whose proteins contain a domain or belong to a family
Resource: https://www.ebi.ac.uk/interpro/

Genes (9):
- GLRX (glutaredoxin)
- GLRX2 (glutaredoxin 2)
- GLRX3 (glutaredoxin 3)
- GLRX5 (glutaredoxin 5)
- GRXCR1 (glutaredoxin and cysteine rich domain containing 1)
- PTGES2 (prostaglandin E synthase 2)
- SH3BGRL3 (SH3 domain binding glutamate rich protein like 3)
- TXNRD1 (thioredoxin reductase 1)
- TXNRD3 (thioredoxin reductase 3)
